# nuclear speck

Organism: Drosophila melanogaster
Source: Gene Ontology annotations
Aspect: cellular component
Evidence codes: EXP inferred from experiment; IBA biological aspect of ancestor; IDA direct assay; IEA electronic annotation; ISS sequence or structural similarity

A discrete extra-nucleolar subnuclear domain, 20-50 in number, in which splicing factors are seen to be localized by immunofluorescence microscopy.

Genes annotated directly (14):
- Arglu1 (Arginine and glutamate rich 1): located in, EXP PMID:36533631; IEA
- B52 (B52): located in, IDA PMID:10984439
- CG3927 (uncharacterized protein): located in, IDA PMID:21203494
- CG4021 (uncharacterized protein): located in, IDA PMID:21203494
- CG6700 (uncharacterized protein): is active in, ISS
- crn (crooked neck): located in, IDA PMID:12163015; IEA
- NiPp1 (Nuclear inhibitor of Protein phosphatase 1): is active in, IBA | located in, IDA PMID:12358598; IEA
- nsr (novel spermatogenesis regulator): located in, IDA PMID:21203494
- qkr58E-3 (quaking related 58E-3): located in, IDA PMID:21203494
- SC35 (SR family splicing factor SC35): is active in, IBA | located in, IDA PMID:10984439
- Snup (Snurportin): located in, EXP PMID:23885126; IEA
- srl (spargel): located in, IDA PMID:23934892
- sug (sugarbabe): located in, ISS
- tra (transformer): located in, EXP PMID:1655279; IEA

Genes annotated directly: located in, IEA (22):
- btz (barentsz)
- Cdc5 (Cell division cycle 5)
- CG11839 (uncharacterized protein)
- CG17266 (uncharacterized protein)
- CG18428 (uncharacterized protein)
- CG34125 (uncharacterized protein)
- Hel25E (Helicase at 25E)
- lncRNA:Hsromega (Heat shock RNA omega)
- lok (loki)
- mam (mastermind)
- net (net)
- Prp18 (Prp18)
- Prp5 (pre-mRNA processing factor 5)
- Prp6 (pre-mRNA processing factor 6)
- Sf3a1 (Splicing factor 3a subunit 1)
- Sf3b1 (Splicing factor 3b subunit 1)
- Smu1 (Smu1 spliceosomal factor)
- Spf30 (Splicing factor 30)
- Srp54k (Signal recognition particle 54k)
- su(w[a]) (suppressor of white-apricot)
- Tdrd3 (Tudor domain containing 3)
- ZAP3 (ZAP3)

Genes annotated directly: is active in, IBA (13):
- U2af50 (U2 small nuclear riboprotein auxiliary factor 50)
- CG14230 (uncharacterized protein)
- Rbp1-like (Rbp1-like)
- CG31211 (uncharacterized protein)
- lark (lark)
- Rbp1 (RNA-binding protein 1)
- LS2 (Large Subunit 2)
- x16 (x16 splicing factor)
- Rsf1 (Repressor splicing factor 1)
- mod (modulo)
- SF2 (Splicing factor 2)
- maca (maca)
- CG4452 (uncharacterized protein)

Genes annotated directly: located in, ISS; IEA (4):
ncm, Slu7, snRNP-U1-70K, thoc7

Further genes annotated to more specific terms (4):
- rump (rumpelstiltskin)
- Hrb87F (Heterogeneous nuclear ribonucleoprotein at 87F)
- sqd (squid)
- HnRNP-K (Heterogeneous nuclear ribonucleoprotein K)

Identifier: GO:0016607
Synonyms: nuclear speckle; nuclear speckles; splicing speckle
Parent terms: is a nuclear ribonucleoprotein granule
Child terms with annotated genes: omega speckle (5)
